Organism: Drosophila melanogaster
Source: Gene Ontology annotations
Aspect: biological process
Evidence codes: IDA direct assay

Genes annotated directly (1):
- tadr (torn and diminished rhabdomeres): involved in, IDA PMID:35229720

GO term: histidine transport
The directed movement of histidine, 2-amino-3-(1H-imidazol-4-yl)propanoic acid, into, out of or within a cell, or between cells, by means of some agent such as a transporter or pore.
Identifier: GO:0015817
Parent terms: is a basic amino acid transport
